# hypertrophic cardiomyopathy 6

Organism: Danio rerio
Source: Alliance of Genome Resources disease annotations
Evidence codes: IEA electronic annotation

A familial hypertrophic cardiomyopathy that has material basis in heterozygous mutation in the gene encoding the gamma-2 regulatory subunit of AMP-activated protein kinase (PRKAG2).

Associated genes (2):
- prkag2b (protein kinase, AMP-activated, gamma 2 non-catalytic subunit b): implicated via orthology, IEA based on PRKAG2 (Hsa)
- prkag2a (protein kinase, AMP-activated, gamma 2 non-catalytic subunit a): implicated via orthology, IEA based on PRKAG2 (Hsa)

Identifier: DOID:0110312
Synonyms: CMH6; familial hypertrophic cardiomyopathy 6; PRKAG2-related cardiomyopathy
Parent terms: is a familial hypertrophic cardiomyopathy
